# Fetalbrain

Organism: Homo sapiens
Source: Enrichr library Human Gene Atlas
Set type: genes expressed above or below average in a tissue or tissue sample
Resource: http://biogps.org/downloads/

Genes (324):
RBM4B, CYP26A1, LRFN5, CELSR3, ATXN10, ZNF853, NRXN1, ANKRD12, MARK1, APC, RGMB, MAGI2, KIF2A, VSTM2L, GAP43, STMN2, MICAL3, NAV2, R3HDM1, BRINP3, STK32B, PLPPR3, TRIO, RTN1, PCDH19,
SLC22A23, LEFTY2, GPR153, GPSM1, BCL11A, TCAF1, SEMA4G, ADRA2A, GNAZ, POU3F2, GRIA1, NOVA2, RALYL, SOBP, KIAA1549L, DCX, WWC1, FAT4, ZNF428, GRM5, PSIP1, CSPG5, CSRNP2, CHD3, WSB2,
TTC33, STMN1, FLRT2, DCHS1, BRD3, NEUROD2, ACTL6B, ADGRL3, LOC116143, DLG3, NELL2, CSRP2, TENM1, JPT1, ZEB2, UBE2QL1, UBR3, SCN3B, PLPPR1, DLX2, EFNB3, HDGFL3, ZC2HC1A, CAMSAP3, PDE4DIP,
MEF2C, ZFTA, B4GALT2, ARPP21, TRIM2, SOX11, RPRM, MAPKBP1, NLGN4X, NBEA, FOXG1, TUBB3, LHX2, EPHA3, ASTN1, DALRD3, EPHA5, NCAN, AKAP7, STMN4, ARMH4, ZNRF1, LDLRAD4, ANKRD28, STRIP1,
AGTPBP1, SRGAP3, PANK3, FUT9, PIK3R2, ISLR2, SCAPER, GOLGA7B, HIVEP2, PTPRD, TMEFF1, SH3GLB1, DOK4, NR2F1, LRFN4, PAIP1, MYO16, LOC399491, AKT3, RALGDS, POL1_HUMAN, TTC3, FAM184B, DACT1, MYT1L,
LHX6, ZNF606, CLASP2, MPPED1, FBXL19, SSBP2, KIF21B, DPYSL3, PTPRO, LOC92691, MAST1, KAZN, FARP1, LOC399959, KLHL23, MMP16, RUFY3, AFDN-DT, IGSF3, THAP2, TTC28, DYNC1I1, KIAA0319, RASL10A, DBN1,
CELF4, PTPRK, NEDD4L, AUTS2, TCF4, CEP68, GRM1, LMO3, KIAA0753, LGI1, CREB3L2, RBFOX2, NT5DC3, MATCAP2, CXXC4, KIDINS220, REEP1, ATAT1, JMJD6, CTIF, RUSC1, SLC35E2A, TLCD3B, ENOX1, GRM7,
KIF3C, NUDT11, TUBB4B, FJX1, FBXL2, AASDHPPT, FEM1B, NPY1R, DLL3, NAV3, TRO, EML1, NAV1, TTC9, CHL1, PKIA, CAMKV, SYBU, NKAIN2, HMGCR, CLASP1, DOCK9, NETO2, OPCML, PDZD4,
ZNF300, SHANK2, TNRC6C, CASK, FXYD6, CSAD, PJA1, SS18L1, ZNF337, LRRN3, FLJ22184, IRGQ, BRD3OS, DPF1, SRR, TMEM74B, RALGPS1, CXCL10, ANOS1, ANK2, UBXN2B, RASL11B, CNR1, SRGAP1, SATB2,
TNIK, CRMP1, FGF13, KATNBL1, DAAM1, DNAJA1, CYRIA, SRD5A1, ZMYND11, SEZ6, PAFAH1B3, DOK5, ARHGAP33, RUNX1T1, SMARCD3, ADCY1, CAMSAP1, CDC42, ELOB, NCAM1, LOC284244, PLPPR2, DCLK1, SLIT1, ASIC1,
MINDY3, KCNA6, ANKRD6, MTSS1, NUP58, TCP1, PCGF2, ULK2, TBC1D30, KIFAP3, FBN3, PPP3CB, APC2, CACNB3, ATRX, TUBB2A, L3MBTL1, SCN3A, SOX12, DLX1, PARP6, ROBO1, EFNB2, SEZ6L, ZBTB18,
MN1, SAMD10, MYCN, NREP, FKBP1B, SPAST, INA, L1CAM, FNBP1L, NRXN2, PAK5, EXOC4, GDAP1L1, MLLT11, PTPRZ1, CDK5R1, TUBA1A, FBLL1, KIF3A, PAPOLG, C1QTNF4, MEX3B, FABP7, RAB11FIP4, RIT2,
PLXNA3, NKAIN1, TUBB, TENM4, NEUROD6, THSD7A, DIP2C, ELMOD1, TBC1D14, WDR47, TUBB2B, NTRK3, ANKRD46, PTBP2, PIP4K2B, UBE2D2, PLXNA1, DCLK2, SPEN, CDK19, TMEM108, CEP170, ECPAS, LOC100288551
